Gene list: MP_DECREASED_FATTY_ACID_OXIDATION
Species: Mus musculus
Database: MSigDB 2026.2.Mm, Mammalian Phenotype Ontology
Description: decreased rate or incidence of the process of removal of one or more electrons from a fatty acid, with or without the concomitant removal of a proton or protons, by reaction with an electron-accepting substance, by addition of oxygen or by removal of hydrogen
Exact source: MP:0014172

Members (12):
- C2cd5 (C2 calcium-dependent domain containing 5)
- Ceacam2 (CEA cell adhesion molecule 2)
- Elovl6 (ELOVL fatty acid elongase 6)
- Fmo5 (flavin containing monooxygenase 5)
- Hadha (hydroxyacyl-CoA dehydrogenase trifunctional multienzyme complex subunit alpha)
- Nadk2 (NAD kinase 2, mitochondrial)
- Pank1 (pantothenate kinase 1)
- Plin5 (perilipin 5)
- Pon3 (paraoxonase 3)
- Ppara (peroxisome proliferator activated receptor alpha)
- Prdx3 (peroxiredoxin 3)
- Sik2 (salt inducible kinase 2)
